Organism: Mus musculus
Source: Gene Ontology annotations
Aspect: biological process
Evidence codes: IEA electronic annotation; ISO sequence orthology; ISS sequence or structural similarity

Genes annotated directly (2):
- Robo3 (roundabout guidance receptor 3): involved in, ISO; IEA
- Tubb2b (tubulin, beta 2B class IIB): involved in, ISS; ISO

Further genes annotated to more specific terms (1):
- Atoh7 (atonal bHLH transcription factor 7)

GO term: positive regulation of axon guidance
Any process that activates or increases the frequency, rate or extent of axon guidance.
Identifier: GO:1902669
Synonyms: positive regulation of axon pathfinding; up regulation of axon guidance; up regulation of axon pathfinding; up-regulation of axon guidance; up-regulation of axon pathfinding; upregulation of axon guidance
Parent terms: is a positive regulation of neuron projection development; is a regulation of axon guidance
Regulates: positively regulates axon guidance
Child terms with annotated genes: positive regulation of retinal ganglion cell axon guidance (1)
